Factor: TCF7 (transcription factor 7)
Species: Homo sapiens
Database: ChIP-Atlas target genes
Method: ChIP-seq peaks within 1 kb of the transcription start site, averaged over public experiments; at most 1,000 genes are listed

Genes ranked by mean peak score (1000):
DENR, CDK12, BTBD10, PSMD5, QRICH1, MED1, PTPN4, MAP2K2, PRDX1, ZBED11, STXBP4, COX11, ASXL1, ARF3, MARCHF7, TAS1R1, NOL9, TIPIN, RPL12, LRSAM1, RPS11, HNRNPH3, NCAPG, PBLD, SKA3,
MRPL57, NOP14, GRK4, ERCC6L2, UHRF2, TMEM209, CCDC77, TUBGCP5, IREB2, ECHS1, TTC23, LRRC28, CDC5L, HERC1, FAM135A, NAA35, SLC25A28, SCAMP5, PPP4R3B, SUGP1, MAU2, ZZZ3, SEC62, DCTN2, HSBP1,
SLC25A11, RNF167, ERGIC2, MAK16, ADAT1, RPS6, SLC15A4, XPC, LSM3, MRPS18C, HELQ, ATF2, ANKFY1, HSPA4, C1orf74, SMG5, COQ9, CIAPIN1, MAPK14, STYXL1, LTV1, COPB2, GRWD1, ZNF286A, MATR3,
CCNC, SPAG16, SUPT5H, RPL17-C18orf32, RPL17, MAD1L1, FSIP1, TMEM18, SRP19, VDAC3, LUC7L2, RCC1, GLCE, ETFA, TAB3, STRIP1, SAXO1, RRAGA, EFHC1, TRAPPC2, OFD1, THAP1, MAP10, AKAP11, CUL3,
ERICH6, KBTBD6, NCOA4, DNAJC27, SRSF10, METTL16, ATF7-NPFF, ATF7, CHAF1A, RC3H2, INTS9, HMBOX1, GMPPA, AURKAIP1, CHUK, COASY, PUF60, C6orf89, RPL10A, COX7B, RPS28, NDUFA7, JOSD2, LAMP1, TAOK1,
SHPRH, SLC35B4, MAP3K7, NRBF2, DARS1, POLDIP3, EIF5, C5orf24, NOL11, HSPH1, RFC5, SIRT5, MMS22L, ICMT, MICU2, ANAPC4, FAM76A, SMIM10L1, PRH1-TAS2R14, AKAP1, SMNDC1, MICOS10-NBL1, MICOS10, WDR73, CHIC2,
TGOLN2, RPS19, SEPTIN7, IMP3, WASHC4, MAGOHB, NKRF, GORASP2, POLR2E, DBR1, PURA, DNTTIP2, DZIP3, CIP2A, STK38L, FASTKD2, UBE2D3, IFRD1, DYNLL1, MTMR8, ZMYM3, SPDL1, KIN, ATP5F1C, FOXO3B,
CEP350, SMC4, ZNF829, ZNF568, CCT8, CAND1, WDR27, C6orf120, DRC4, LIN7C, CCNT1, USP54, MPC2, DCAF6, FUNDC2, USP47, AGA, IFT80, PPM1G, PSMD2, BANP, CCNJ, NANP, PARPBP, NUP37,
NFYC, ZNF414, ZFC3H1, THAP2, RAB33B, PDRG1, CD2AP, TMCO1, SNRPC, DSE, DHX37, INKA2, DDX20, AGL, CSDE1, PSMB2, RNPC3, GPATCH3, POP7, GDI2, NPTN, NAA38, CYB5D1, UBR3, ZNF317,
ZNG1E, MRPS14, ZNF420, SEC22C, IKZF5, ACADSB, RPL27A, ZW10, MYSM1, ANKRD13C, GRB2, ZBTB2, NMRAL1, HMOX2, TMEM127, CIAO1, SMC1A, RIBC1, ZNF136, RPS15, COPS3, TEX9, CDC20, SIPA1L1, SRCAP,
LOC730183, NKTR, CNP, RPS7, SETDB2, CAB39L, ZNF559-ZNF177, ZNF559, SMDT1, RPL26, HASPIN, ZNG1C, PXMP2, POLE, TFRC, MOB1A, CENPC, ETF1, DRG1, IFT46, RPL7A, MED22, ZNF790, TRIM37, FZD6,
PMF1-BGLAP, PMF1, TSPYL4, PPP1R12A, ABI1, CNTROB, KIAA1191, SNX5, MGME1, VMP1, PTRH2, CLPTM1, ASH2L, SUV39H1, YIPF3, POLR1C, ERLIN2, GSTO2, SAR1A, MYEF2, LPXN, CTXN2, TADA3, ARPC4-TTLL3, ARPC4,
RICTOR, RAPGEF6, AGBL3, RFC3, THADA, DDHD2, ZNG1F, MTRF1L, IFT74, ZNF219, SLC39A7, RXRB, HDAC6, LSM14A, SEC61A1, WDR77, ATP5PB, RPS3A, ZNF345, EIF4A2, KAZALD1, SEC63, RPS2, SSR4, IDH3G,
SREK1, INTS13, FGFR1OP2, EHD1, WDR44, PPP1R2, GPBP1, TSPYL1, MRTFB, VMAC, NDUFA11, PIGW, MYO19, ZFP91, SLC39A9, ERH, USP39, MRPS18B, WDR6, ZNF850, VIPAS39, AHSA1, SRRT, ADSS2, EIF4A3,
CHURC1-FNTB, CHURC1, SAP18, BCLAF1, SF1, ZNF527, SMC5, SPATA33, MRPS7, GGA3, PRDX4, HELLS, CHERP, RBM26, SVIP, BCAS3, DNAJB4, NSUN3, DHFR2, TMEM183A, RPS15A, ABCC10, NPRL3, SLC12A2, SLU7,
FUBP1, LSM8, RPP38, ASNSD1, ASDURF, SMARCC1, ADNP, SAMD8, ZNF346, RALBP1, AHCTF1, MBTPS1, BZW1, NMD3, EIF2AK2, CREBZF, DDX19A, PTPN1, METTL2B, CHST7, EXOSC10, PNN, NPM1, SMARCAL1, RBM15,
RMI1, HNRNPK, FUNDC1, NSRP1, TMEM107, RPL23A, MRE11, ANKRD49, SLC25A26, ATF4, UPF3B, PCMTD1, TTC32, TARDBP, CDC25B, ZNF302, SNRNP70, PTGR2, MFSD8, ABHD18, TBC1D5, ZKSCAN2, COQ2, POLR2B, NOA1,
GGA1, UBE2D2, LARP1B, FUS, MRPL12, CENPB, SBNO1, TXNL1, NUDT2, KIF24, SUGT1, ADISSP, CHST12, RBM4B, FANCC, NBPF11, CARMIL1, TROAP, PDPR, FKBPL, REV3L, EMD, TTC3, TXNDC9, EIF5B,
ZBTB25, CLP1, DFFA, PDS5A, ITGB1BP1, CPSF3, ZNF566, DIDO1, SPRTN, EXOC8, ZBTB1, CUL5, ZNF582, SMARCA5, ANKRD50, PIGP, YY1, PRPF4, CDC26, BDH1, GID8, ZFP30, NBPF12, GTF2A1, MCM4,
ARHGAP35, PIK3R2, PLD2, PDCL3, DNAJA3, RSL24D1, TCTN1, PRKDC, CD320, KBTBD7, CNPY2, BKGD, RELCH, PIGN, FDPS, PHF5A, ADNP2, ACO2, H2AC19, H2AC18, INO80, TRA2A, HMGB3, TMEM245, YOD1,
PHB1, THAP7, LIN37, DDX42, CCDC47, TAB2, MCCC2, ATP5MC1, SNRPG, PEBP1, NOP16, HIGD2A, CYC1, PSMD9, HPD, TAF1D, GPAT4, ZKSCAN5, RAMAC, GGH, DCAF8, ZDHHC5, MINK1, CNNM2, CAMK2D,
AHCYL2, TRIM26, UPF3A, PHF12, RPL24, SMG7, NUDT5, CDC123, GINS4, TRIM24, NSDHL, CETN2, MTHFD1, RPGRIP1L, FTO, PKIG, PACS2, BRF1, WDR19, EGR1, EEF1G, NUDT19, MTCH2, SMARCD2, FADD,
NOC3L, HIBCH, STK25, PPP1R15A, SLC41A3, ZNF512B, PIBF1, DIS3, TZMP1, NRL, DCAF11, MOB1B, H2BC18, ATAD3A, CAPN7, HBQ1, WDR59, CACYBP, DMXL1, GGNBP2, DDX3X, SETD5, SUCLG1, ZNF444, NUCLEOLIN,
AKT3, WRAP53, TP53, RBPJ, TCF3, ZNF260, TUT4, CUL4B, CD55, KLHL8, RIC8B, SCAMP3, CYB561D1, PIH1D1, TIMM10B, ARFIP2, TIMM22, ANKRD17, HMGCS1, ARFGAP1, PNPLA2, NOCT, BUB1B, SPHK2, HERPUD2,
PTGES3, RAB35, PARP2, NAA60, PMVK, ANKRD54, CAMK2G, KPNA2, MAD2L1, RPL23, ETV5, PALS1, MEPCE, SNAPC2, PEX11B, SRSF4, EIF1AD, BANF1, RAD23A, ANXA7, DHDDS, ZCWPW1, AHCY, ATP6V1H, SACM1L,
MAFF, PPIL3, NIF3L1, PAXBP1, MTFR1L, SNAPC3, PFKFB2, ZRANB3, R3HDM1, ZBTB20, CELF1, SLC25A4, PAIP1, NOP58, PTPMT1, PPP1CC, NFATC3, SLC39A1, GPN3, FAM216A, SEC31A, GBA1, USP9X, PDE12, WRNIP1,
CCNG1, MYBL1, ZNF614, RTF2, RPS27, FNTA, CLPX, GCA, ZNF250, GGPS1, KMT5A, PHF8, ZNF703, THAP9, TANC1, SPTY2D1, ARID4B, TACC1, WARS2, RPS29, REPS1, ZWILCH, RPL4, RBM8A, NUP133,
TAF7, SUV39H2, HNRNPDL, ENOPH1, PRDM4, LOC100421372, HSPA14, CDNF, UMAD1, LRR1, UFC1, IKBKG, SLC66A1, AKR7A2, CENPBD1P, AXIN2, ASMTL, ZNF416, POLE3, C9orf43, ADIPOR1, SGSM2, SH3KBP1, SETD1A, LARS1,
TSR1, HSPA13, AP4E1, RBBP7, FADS2, G6PD, SRSF5, CETN3, SERBP1, CCNH, FADS1, INAFM1, ZNF789, ING3, CLPB, SMC1B, RIBC2, CFAP70, EP400, NANS, FNBP4, LYRM2, UBE2N, PSMG2, CEP76,
SPTSSA, TOE1, MUTYH, C20orf96, WWOX, RAB5C, CUEDC2, CALM1, SMPD3, CTDP1, RANBP9, NDUFB6, SENP7, PRKACA, CHMP4A, MAPKAPK5, RNASEH2C, SSBP4, JUND, MOSPD2, FANCB, VPS29, RAD9B, RACGAP1, ECSIT,
EXO5, GNL3L, PGAM5, ZCCHC14, STIL, FOXK2, MIR3667HG, CD99L2, TMEM59, CIAO2B, CES2, ETFDH, C4orf46, AMDHD2, DCAKD, NMT1, ALKBH2, SH3BGRL, HMGN5, BCAP31, ABCD1, XRN2, SPG21, RAB8A, ANKRD36C,
ASF1B, SNRPA, SP5, ZNF155, UQCC5, CCDC28A, ZNF524, FIZ1, ACTMAP, SPC25, SRF, TIMM17A, C10orf143, TIMM50, NAT10, TLE3, NDUFV2, EPC2, NACA, CCT5, ATPSCKMT, RNF121, LOC100133315, TMSB10, PPM1D,
PLEKHG2, LMBRD1, PLTP, FBXL19, METTL26, SLC9B2, PPOX, SFI1, RAB1B, UBE3A, SHC1, CKS1B, TCERG1, ZNF652, RBBP8, ANKRD36, OSBPL11, MYNN, SYNGR2, LARP4B, TLK1, ASPH, MX1, GOLGA5, KIF18B,
ZNF567, TRIM25, MC1R, KSR2, POMK, NECAP1, CCDC174, TYW1, CHFR, MTF2, TCF7, NUCKS1, ZNF764, MTRNR2L8, TLK2, NKD1, HESX1, APPL1, MAPKAPK2, MTRNR2L2, SMURF1, BRD7, THTPA, PSMD10, ATG4A,
FOCAD, ZNF384, SRSF11, PSMG1, BBS5, DDX56, H2BC21, H2AC20, USP53, OSGEP, APEX1, HACL1, BTD, MAP3K9, NFX1, ZBTB42, HINT3, TLNRD1, FAM76B, CEP57, SUCO, ZNG1B, SUPT16H, NSUN7, SLC25A33,
ZNF783, SOWAHC, SEPTIN10, SEPTIN9, POLG, DDX49, COPE, NUMA1, LRTOMT, LUC7L3, POLR1B, MAD2L1BP, TAF13, NKIRAS1, HSPA12A, TMEM102, RPP21, TEX14, RAD51C, ZYG11A, VRK1, TSC1, GFI1B, NUP214, TMED7-TICAM2,
TMED7, RIMKLB, PPP1R42, ENO4, FLVCR1, TECPR1, NKAP, PLOD2, LACC1, CCDC122, WDR89, IDI1, TTI2, ZNF320, TONSL, SCAF1, FAM227B, DTWD1, YBEY, MCM3AP, RPL15, YJU2, THOC6, HCFC1R1, SNX17,
EIF2B4, CCM2, HSP90AB1, AFF4, NDUFAF5, ESF1, C14orf39, CYB5R4, CNNM4, HDAC10, CCNL1, HTT, FAM111A, H2BC8, H2AC8, TTC14, GTF3C2, AKT1S1, ZMAT5, UQCR10, PPAN-P2RY11, PPAN, MEIG1, RNASEH1, LSM14B,
TBC1D17, TP53RK, ZBTB10, ZNG1A, UBE2E2, ZNF775, SSH2, CFAP53, VAC14, MTA2, NT5C3A, BRK1, NOD1, PA2G4, ZNF799, ZDHHC4, PEX3, ADAT2, ZNF91, VTI1B, SLC3A2, ABCF2, WASF1, SETD1B, PCM1,
LOC112694756, ELK4, RNF44, SMYD5, TSPYL5, POU4F1, SLX4IP, CCDC171, ANAPC5, CDC40, HSPE1-MOB4, HSPE1, HSPD1, HNRNPM, FAM50B, PSPH, CCT6A, RAD51D, TGDS, GTPBP2, CITED2, DEGS1, CFAP418, PLSCR1, TARS3
